Disease: obesity (part 2 of 2)
Species: Homo sapiens
Database: Alliance of Genome Resources disease annotations
Description: An overnutrition that is characterized by excess body fat, traditionally defined as an elevated ratio of weight to height (specifically 30 kilograms per meter squared), has material basis in a multifactorial etiology related to excess nutrition intake, decreased caloric utilization, and genetic susceptibility, and possibly medications and certain disorders of metabolism, endocrine function, and mental illness.
Identifier: DOID:9970
Synonyms: obesity disorder
Parent terms: is a overnutrition; is a Overweight
Child terms with annotated genes: Borjeson-Forssman-Lehmann syndrome (1); early-onset obesity, adrenal insufficiency, and red hair (1); MEHMO syndrome (2); Wilson-Turner syndrome (2); Clark-Baraitser syndrome (1); Cohen syndrome (3); proprotein convertase 1/3 deficiency (1); morbid obesity (27); Prader-Willi syndrome (9); Abdominal Obesity (23)
Evidence codes: IAGP association of genotype and phenotype; IDA direct assay; IEA electronic annotation; IEP expression pattern; IMP mutant phenotype

Associated genes, continued:
- STK4: implicated via orthology, IEA based on hpo (Dme)
- ALDH1B1: implicated via orthology, IEA based on alh-1 (Cel)
- APP: marker, IEP PMID:19672057
- BBS1: implicated via orthology, IEA based on Bbs1 (Mmu), bbs-1 (Cel)
- PRKCB: marker via orthology, IEA based on Prkcb (Rno)
- HDAC4: marker, IEP PMID:24086512
- SFTPB: marker via orthology, IEA based on Sftpb (Rno)
- ITPR2: implicated via orthology, IEA based on Itpr (Dme)
- PPARA: marker via orthology, IEA based on Ppara (Rno)
- CTSC: marker via orthology, IEA based on Ctsc (Rno)
- OLFM4: implicated, IAGP PMID:25953783
- MKKS: implicated, IAGP PMID:10973251; IAGP PMID:15483080 | implicated via orthology, IEA based on Mkks (Mmu)
- VWF: marker via orthology, IEA based on Vwf (Rno) | marker, IEP PMID:16631442; IEP PMID:16739871
- APOBEC1: marker via orthology, IEA based on Apobec1 (Rno)
- GNG11: implicated via orthology, IEA based on Gγ1 (Dme)
- AZGP1 (alpha-2-glycoprotein 1, zinc-binding): marker, IEP PMID:29755407 | marker via orthology, IEA based on Azgp1 (Rno)
- SLC27A1: marker via orthology, IEA based on Slc27a1 (Rno)
- NEUROD1: marker, IEP PMID:15979049
- GPX3: marker via orthology, IEA based on Gpx3 (Rno)
- NPY: marker via orthology, IEA based on Npy (Rno)
- CST3: marker via orthology, IEA based on Cst3 (Rno) | marker, IEP PMID:18374694
- HADH: marker via orthology, IEA based on Hadh (Rno)
- ITGAM: marker, IEP PMID:21446916
- HNF4A: implicated via orthology, IEA based on nhr-49 (Cel)
- BMP8B: implicated via orthology, IEA based on gbb (Dme)
- CAPN11: implicated via orthology, IEA based on CalpA (Dme)
- AMH (anti-Mullerian hormone): marker, IEP PMID:17109858
- SLC6A14 (solute carrier family 6 member 14): implicated, IAGP PMID:15331564
- HP: marker via orthology, IEA based on Hp (Rno) | marker, IEP PMID:15181041
- OXCT1: marker via orthology, IEA based on Oxct1 (Rno)
- MIR155: marker, IEP PMID:29479888
- APOA1 (apolipoprotein A1): marker, IEP PMID:12725089
- PLIN1: implicated, IAGP PMID:15985482 | implicated via orthology, IEA based on Lsd2 (Dme)
- MC3R: implicated, IAGP PMID:11889220; IAGP PMID:16123355 | implicated via orthology, IEA based on Mc3r (Mmu)
- TCF4: implicated via orthology, IEA based on hlh-2 (Cel)
- HIF1A: marker, IEP PMID:31321740
- ADCY3: implicated, IAGP PMID:21079816; IAGP PMID:17895882; IAGP PMID:25953783; 5 more | marker, IEP PMID:21840420; IEP PMID:33627773
- SPHK2: implicated via orthology, IEA based on Sk2 (Dme)
- GSTT1: marker via orthology, IEA based on Gstt1 (Rno)
- SDK2: implicated via orthology, IEA based on sdk (Dme)
- SFTPA2: marker via orthology, IEA based on Sftpa1 (Rno)
- DRD1: marker via orthology, IEA based on Drd1 (Rno)
- GNG3: implicated via orthology, IEA based on Gγ1 (Dme)
- NOTCH2: implicated via orthology, IEA based on glp-1 (Cel)
- SOCS1: marker via orthology, IEA based on Socs1 (Rno)
- CORO7: implicated via orthology, IEA based on pod1 (Dme)
- DCHS2: implicated via orthology, IEA based on ds (Dme)
- CCKAR: implicated via orthology, IEA based on Cckar (Rno) | implicated, IAGP PMID:9192855
- THADA: implicated via orthology, IEA based on THADA (Dme)
- CYP2R1: implicated, IAGP PMID:34906413
- BMP5: implicated via orthology, IEA based on gbb (Dme)
- ADRB3: implicated, IAGP; IAGP PMID:9126344; IAGP PMID:9892244
- VHL: marker, IEP PMID:31321740
- GPAM: marker via orthology, IEA based on Gpam (Rno)
- CPB2: marker, IEP PMID:11836301
- APOD: implicated, IAGP PMID:7913935
- HGF: marker, IEP PMID:12706940
- HSD17B12: implicated via orthology, IEA based on let-767 (Cel)
- HDAC6: implicated via orthology, IEA based on HDAC6 (Dme)
- LPIN1: implicated via orthology, IEA based on lpin-1 (Cel)
- TSC1: implicated via orthology, IEA based on Tsc1 (Rno)
- AOC3: implicated via orthology, IEA based on Aoc3 (Rno)
- APOC1: implicated, IMP PMID:11723061
- TULP3: implicated via orthology, IEA based on tub-1 (Cel)
- SGPL1: implicated via orthology, IEA based on Sply (Dme)
- TCF3: implicated via orthology, IEA based on hlh-2 (Cel)
- FLII: implicated via orthology, IEA based on fliI (Dme)
- CANX: marker, IEP PMID:18567819
- DEGS1: implicated via orthology, IEA based on ifc (Dme)
- PLXNB3: implicated via orthology, IEA based on PlexB (Dme)
- CCL4L1: marker via orthology, IEA based on Ccl4 (Rno)
- GNL3: implicated via orthology, IEA based on nst-1 (Cel)
- PCSK1: implicated, IAGP PMID:9207799 | implicated via orthology, IEA based on Pcsk1 (Mmu)
- BCL2: marker via orthology, IEA based on Bcl2 (Rno)
- APOC3 (apolipoprotein C3): marker, IEP PMID:9002300
- CAV1: marker via orthology, IEA based on Cav1 (Rno)
- SIRT6: marker via orthology, IEA based on Sirt6 (Rno)
- LPIN2 (lipin 2): implicated via orthology, IEA based on lpin-1 (Cel)
- TIMP1: marker, IEP PMID:17512313
- CD36: marker via orthology, IEA based on Cd36 (Rno)
- PROX1: implicated via orthology, IEA based on Prox1 (Mmu)
- FAM120A (family with sequence similarity 120 member A): implicated, IAGP PMID:25953783
- GAL: marker, IEP PMID:11220530
- F2: marker, IEP PMID:21210148 | implicated via orthology, IEA based on F2 (Rno)
- POMC: implicated, IAGP PMID:15189116; IAGP PMID:34207686; IAGP | marker via orthology, IEA based on Pomc (Rno) | implicated via orthology, IEA based on Pomc (Mmu), Pomc (Rno)
- C5AR1: implicated via orthology, IEA based on C5ar1 (Rno)
- GSTM5: implicated via orthology, IEA based on gst-10 (Cel)
- HPR: marker via orthology, IEA based on Hp (Rno)
- ANKRD26: implicated via orthology, IEA based on Ankrd26 (Mmu)
- AKR1C1: marker, IEP PMID:15494612
- CFD: marker via orthology, IEA based on Cfd (Rno) | marker, IEP PMID:14564690
- NKX6-1 (NK6 homeobox 1): implicated via orthology, IEA based on HGTX (Dme)
- BMP7: implicated via orthology, IEA based on gbb (Dme)
- PMCHL2: marker via orthology, IEA based on Pmch (Rno)
- IL1B: marker via orthology, IEA based on Il1b (Rno) | marker, IEP PMID:28843383
- NOS2: marker, IEP PMID:18098375
- FJX1: implicated via orthology, IEA based on fj (Dme)
- DNAJC27: implicated, IAGP PMID:34207686
- SLC10A1: marker via orthology, IEA based on Slc10a1 (Rno)
- AK1: marker, IEP PMID:15855311
- TCF7L1: implicated via orthology, IEA based on pop-1 (Cel)
- APOB: marker, IEP PMID:16752182
- IL15: marker, IEP PMID:18697873
- ABHD5: implicated via orthology, IEA based on puml (Dme)
- SORBS1: implicated, IAGP PMID:11532984
- ABCG8 (ATP binding cassette subfamily G member 8): implicated, IAGP PMID:15331430
- BBS2: implicated, IAGP PMID:17003356
- NPY5R: implicated, IAGP PMID:10849579; IAGP PMID:23900445 | marker via orthology, IEA based on Npy5r (Rno)
- ATP5F1C: marker, IEP PMID:19549744
- CCL5: marker via orthology, IEA based on Ccl5 (Rno)
- IGFBP6: implicated, IDA PMID:15889232
- PLCB1 (phospholipase C beta 1): implicated via orthology, IEA based on Plc21C (Dme)
- MFN2: marker, IEP PMID:12598526 | marker via orthology, IEA based on Mfn2 (Rno)
- KDM3A: implicated via orthology, IEA based on Kdm3a (Mmu)
- BAD: marker via orthology, IEA based on Bad (Rno)
- GLP1R (glucagon like peptide 1 receptor): implicated, IAGP PMID:23900445 | marker via orthology, IEA based on Glp1r (Rno)
- MED13L: implicated via orthology, IEA based on skd (Dme)
- CYP2E1: marker via orthology, IEA based on Cyp2e1 (Rno)
- EIF6: implicated via orthology, IEA based on eif-6 (Cel)
- RPS6KB1: marker via orthology, IEA based on Rps6kb1 (Rno)
- NR1H3: marker via orthology, IEA based on Nr1h3 (Rno) | implicated, IAGP PMID:17108812
- RBP4: marker, IEP PMID:25356519; IEP PMID:17292720 | marker via orthology, IEA based on Rbp4 (Rno)
- DCN: marker via orthology, IEA based on Dcn (Rno)
- IL18: marker via orthology, IEA based on Il18 (Rno)
- WNT10B (Wnt family member 10B): implicated, IAGP PMID:16477437
- PLAUR: marker, IEP PMID:21372607
- AR: implicated, IAGP PMID:12532157; IAGP PMID:18805913 | implicated via orthology, IEA based on Ar (Mmu)
- MBL2: implicated, IAGP PMID:16955210
- TMEM18: implicated, IAGP PMID:20380707; IAGP PMID:21952719; IAGP PMID:28957450 | implicated via orthology, IEA based on Tmem18 (Dme) | marker via orthology, IEA based on Tmem18 (Rno)
- ACE: marker via orthology, IEA based on Ace (Rno)
- REN (renin): marker, IEP PMID:22648117
- TCF12: implicated via orthology, IEA based on hlh-2 (Cel)
- CCL4: marker via orthology, IEA based on Ccl4 (Rno)
- FABP2: implicated, IAGP PMID:15620432; IAGP PMID:14981227
- PRLH: implicated via orthology, IEA based on Prlh (Mmu), Prlh (Rno)
- GHSR (growth hormone secretagogue receptor): implicated, IAGP PMID:16511600
- ESR1 (estrogen receptor 1): implicated via orthology, IEA based on Esr1 (Rno)
- TNFRSF1A (TNF receptor superfamily member 1A): marker, IEP PMID:12935365
- COL1A1: marker via orthology, IEA based on Col1a1 (Rno)
- IGF1R: marker via orthology, IEA based on Igf1r (Rno)
- ADRB2: implicated, IAGP PMID:17027833
- BBS4: implicated via orthology, IEA based on Bbs4 (Mmu) | implicated, IAGP PMID:17003356
- NCOA1: implicated via orthology, IEA based on Ncoa1 (Mmu)
- MIR23A: marker, IEP PMID:31321740
- CAPN2 (calpain 2): implicated via orthology, IEA based on CalpA (Dme)
- SPHK1: implicated via orthology, IEA based on Sk2 (Dme)
- CPS1 (carbamoyl-phosphate synthase 1): marker via orthology, IEA based on Cps1 (Rno)
- SDK1: implicated via orthology, IEA based on sdk (Dme)
- ICAM1: marker, IEP PMID:20004360 | marker via orthology, IEA based on Icam1 (Rno)
- TCF7: implicated via orthology, IEA based on pop-1 (Cel)
- STAT4: implicated via orthology, IEA based on Stat4 (Rno)
- MTOR: marker via orthology, IEA based on Mtor (Rno)
- ADIPOR1 (adiponectin receptor 1): marker, IEP PMID:17391161 | marker via orthology, IEA based on Adipor1 (Rno)
- RB1: marker, IEP PMID:23315497
- SEC16A: implicated via orthology, IEA based on Sec16 (Dme)
- NR1H4: marker via orthology, IEA based on Nr1h4 (Rno)
- ASIP: implicated via orthology, IEA based on a (Mmu)
- SCNN1G: marker via orthology, IEA based on Scnn1g (Rno)
- RETN (resistin): implicated, IAGP PMID:17598818 | marker, IEP PMID:22816026
- HCRT: marker via orthology, IEA based on Hcrt (Rno) | marker, IEP PMID:16135994; IEP PMID:15970339
- CD40: implicated via orthology, IEA based on Cd40 (Rno)
- LEPR (leptin receptor): implicated via orthology, IEA based on Lepr (Mmu), Lepr (Rno); IEA based on Lepr (Rno) | implicated, IAGP PMID:18204169
- PNPLA1: implicated via orthology, IEA based on bmm (Dme)
- HSPA1B: implicated, IAGP PMID:11319647
- C3 (complement C3): implicated via orthology, IEA based on C3 (Rno)
- GSTA3: implicated via orthology, IEA based on gst-10 (Cel)
- ATP5F1D: implicated via orthology, IEA based on Atp5f1d (Rno)
- SDC1: marker via orthology, IEA based on Sdc1 (Rno)
- ADORA1: marker, IEP PMID:16507638
- DRD4: marker via orthology, IEA based on Drd4 (Rno)
- GNG14: implicated via orthology, IEA based on Gγ1 (Dme)
- MTTP (microsomal triglyceride transfer protein): implicated, IAGP PMID:15635487
- CAPN8: implicated via orthology, IEA based on CalpA (Dme)
- IL6R: implicated, IAGP PMID:17984249; IAGP PMID:16817825; IAGP PMID:12917504 | marker, IEP PMID:17434052
- FTO: implicated, IAGP PMID:23111453; IAGP PMID:23134754; IAGP PMID:21919686; 4 more | marker via orthology, IEA based on Fto (Rno)
- FABP3: marker, IEP PMID:17515913
- GLRX (glutaredoxin): marker via orthology, IEA based on Glrx (Rno)
- PRKG1: marker via orthology, IEA based on Prkg1 (Rno)
- ITIH4: marker via orthology, IEA based on Itih4 (Rno)
- NOS1: marker via orthology, IEA based on Nos1 (Rno)
- HTR1B: marker via orthology, IEA based on Htr1b (Rno)
- SERPINA12: implicated via orthology, IEA based on Serpina12 (Rno)
- TBC1D5 (TBC1 domain family member 5): implicated via orthology, IEA based on rbg-3 (Cel)
- MYC: marker via orthology, IEA based on Myc (Rno)
- ETV4: implicated via orthology, IEA based on Ets96B (Dme)
- ADARB1: implicated via orthology, IEA based on Adarb1 (Rno)
- PNPLA3: implicated via orthology, IEA based on bmm (Dme) | marker via orthology, IEA based on Pnpla3 (Rno)
- AHSG: marker, IEP PMID:19228823
- SIRT3: marker via orthology, IEA based on Sirt3 (Rno)
- G6PD: marker via orthology, IEA based on G6pd (Rno)
- GNG5B: implicated via orthology, IEA based on Gγ1 (Dme)
- PGR: implicated, IAGP PMID:14557830
- KLF3: implicated via orthology, IEA based on klf-3 (Cel)
- GNG7: implicated via orthology, IEA based on Gγ1 (Dme)
- ZFHX4: implicated via orthology, IEA based on zfh-2 (Cel)
- ATP4B: implicated via orthology, IEA based on Atp4b (Rno)
- CD40LG (CD40 ligand): marker, IEP PMID:20660932
- CAV2: marker via orthology, IEA based on Cav2 (Rno)
- CRP: marker, IEP PMID:20660932 | marker via orthology, IEA based on Crp (Rno)
- ACSL1: marker via orthology, IEA based on Acsl1 (Rno) | marker, IEP PMID:16788709
- ESR2: implicated via orthology, IEA based on Esr2 (Rno)
- NPPB: marker via orthology, IEA based on Nppb (Rno) | implicated, IDA PMID:21959345
- ADA: marker, IEP PMID:16501670
- GNG10: implicated via orthology, IEA based on Gγ1 (Dme)
- PPARGC1B: implicated, IAGP PMID:15863669
- NMUR1: implicated via orthology, IEA based on PK1-R (Dme)
- MED13: implicated via orthology, IEA based on skd (Dme)
- SLC6A3: implicated, IAGP PMID:12490667
- CRHBP: marker via orthology, IEA based on Crhbp (Rno)
- OPRM1 (opioid receptor mu 1): implicated, IDA PMID:31258545 | implicated via orthology, IEA based on Oprm1 (Rno)
- SLC27A4: marker, IEP PMID:15168018
- BMP6 (bone morphogenetic protein 6): implicated via orthology, IEA based on gbb (Dme)
- HSD11B1 (hydroxysteroid 11-beta dehydrogenase 1): implicated via orthology, IEA based on Hsd11b1 (Rno) | marker, IEP PMID:16914598
- APOA2: marker, IEP PMID:9002300
- NNT: marker via orthology, IEA based on Nnt (Rno)
- MIF: marker, IEP PMID:15472203 | implicated, IAGP PMID:16247506
- ACACB: marker via orthology, IEA based on Acacb (Rno)
- ADAMTS4 (ADAM metallopeptidase with thrombospondin type 1 motif 4): implicated via orthology, IEA based on gon-1 (Cel)
- RARRES2: marker via orthology, IEA based on Rarres2 (Rno)
- GFPT1: implicated, IDA PMID:11118009
- MCHR1: marker via orthology, IEA based on Mchr1 (Rno)
- GCK: implicated via orthology, IEA based on Gck (Rno)
- ALDH1A1: implicated via orthology, IEA based on alh-1 (Cel)
- CDK4: implicated, IAGP PMID:19634152
- XDH: marker via orthology, IEA based on Xdh (Rno)
- CARTPT: implicated, IAGP; IAGP PMID:11522684 | marker via orthology, IEA based on Cartpt (Rno)
- CNR1: implicated, IAGP PMID:17405839; IDA PMID:31258545 | implicated via orthology, IEA based on Cnr1 (Rno)
- PDX1 (pancreatic and duodenal homeobox 1): marker, IEP PMID:15979049
- CDKN1B: marker via orthology, IEA based on Cdkn1b (Rno)
- WNT1 (Wnt family member 1): implicated via orthology, IEA based on wg (Dme)
- GNG12: implicated via orthology, IEA based on Gγ1 (Dme)
- PLXNB1: implicated via orthology, IEA based on PlexB (Dme)
- CRH: implicated, IDA PMID:11564446 | implicated via orthology, IEA based on Crh (Rno)

Shown not to apply (25):
- SLC6A3 : not implicated, IAGP PMID:16674552
- CNTF : not implicated, IAGP PMID:14747836
- LEP : not implicated, IAGP PMID:15910756
- ADRB3 : not implicated, IAGP PMID:11882399
- HTR2A : not implicated, IAGP PMID:16491645
- FABP2 : not implicated, IAGP PMID:17211557
- DIO2 (iodothyronine deiodinase 2): not implicated, IAGP PMID:17077128
- MKKS : not implicated, IDA PMID:15483080
- ADRB2 : not implicated, IAGP PMID:17221209
- BBS1 : not implicated, IAGP PMID:14993910
- ACE : not implicated, IAGP PMID:17164796
- UCP1 (uncoupling protein 1): not implicated, IAGP PMID:8968850
- CARTPT : not implicated, IAGP PMID:10574510; IAGP PMID:10805512
- CPE : not implicated, IAGP PMID:9662053
- GALR1 (galanin receptor 1): not implicated, IAGP PMID:15930442
- ESRRA (estrogen related receptor alpha): not implicated, IAGP PMID:16755280
- GCKR (glucokinase regulator): not implicated, IAGP PMID:12739015
- LEPR : not implicated, IAGP PMID:9545018
- INS (insulin): not implicated, IAGP PMID:40132274
- TUB : not implicated, IAGP PMID:8772727
- UCP3 : not implicated, IAGP PMID:9700198
- CNR1 : not implicated, IAGP PMID:17292652
- GAL : not implicated, IAGP PMID:15930442
- NR3C1 : not implicated, IAGP PMID:16725041
- DGAT1 (diacylglycerol O-acyltransferase 1): not implicated, IAGP PMID:14569040

Further genes annotated to more specific terms (35):
ACSM3, ACSS2, AQP7, ATP2A2, BAX, CCK, CELA2A, CEP19, CTF1, CTNNBL1, CYFIP1, CYP7A1, DDX17, DDX5, DYRK1B, EIF2S3, EIF2S3B, FAS, FRAT1, HDAC8, HMGCR, LAS1L, MAGEL2, NDN, PHF6,
SCARB1, SLC2A9, SNRPN, SNURF, TP53INP1, TRIP12, VLDLR, VPS13A, VPS13B, VPS13C
